Set: protein palmitoylation (GO:0018345)
Species: Caenorhabditis elegans
Database: WormEnrichr library Coexpression Predicted GO Biological Process 2018
Set type: genes predicted for the term from their co-expression with genes already linked to it

Genes (166):
B0218.5, C55B7.10, acl-13, F41G3.5, spe-4, F26A1.3, tag-314, C06A8.6, F59A6.4, C49C8.1, Y69E1A.3, F37A4.5, W03G9.5, D2045.5, T19D12.5, B0207.7, snf-9, T11F8.4, kin-5, uggt-2, air-1, C33F10.12, ant-1.4, snf-5, catp-4,
W03A5.1, C27D8.1, spe-55, ZK507.3, T06C10.3, acdh-8, clp-6, alg-3, ZC581.7, C35E7.10, snf-7, R10D12.10, F53C3.1, Y106G6E.1, C05C12.1, M05D6.1, spe-41, rpn-6.2, C10G11.8, K11C4.1, C56A3.8, ZK945.8, F59A3.8, wht-6, Y69F12A.1,
fis-1, ZK666.8, T05A7.6, ZK970.8, snf-10, C34B2.3, gskl-2, K07A3.3, cbs-2, C18H7.4, ZC581.2, C28F5.4, glna-3, cysl-4, ttbk-2.1, ant-1.3, W02B12.12, T25B9.5, F26E4.5, C50F4.10, cpb-2, F38E1.3, rnh-1.1, ttbk-8.1, Y116A8C.24,
K09E4.1, T25B9.4, scrm-6, zipt-11, F23C8.8, C27D6.11, kin-21, tag-344, spe-19, gsp-4, spe-8, C03C10.2, spe-6, R11E3.1, Y38H8A.4, elo-8, alg-4, ttbk-8.2, kmo-2, kin-26, scrm-8, D2024.1, C55C3.4, R13H9.6, wht-8,
wht-4, gsp-3, scrm-5, T05C12.1, spe-15, C08F8.6, F35C11.3, snf-2, T15B12.2, his-70, frk-1, F25F2.1, abt-5, F56F4.3, msp-77, wht-5, W06F12.3, gcy-2, abt-1, mib-1, F22B3.8, C14A4.13, B0524.2, ncr-2, ttbk-2.2,
F36H12.9, scrm-7, C09D4.3, swt-4, fog-3, C28A5.6, spe-5, ZK507.1, W01B6.5, pck-3, F57B9.8, F33D11.7, C25A8.5, cyc-2.2, kin-24, Y43C5B.2, marc-1, ZK622.1, clp-3, fer-1, Y52D5A.2, C14C10.1, cdc-25.4, twk-37, ZK354.2,
T05F1.8, ZK354.6, C56G2.5, tag-191, hcp-2, M7.7, K09B11.5, spe-12, F21F3.2, T21G5.1, marc-2, ZK1251.3, K06H7.8, nkb-2, C02G6.2, H05L14.1
